axial fin skeleton
Danio rerio, Alliance of Genome Resources curated wild-type expression

Postcranial axial skeleton that is unpaired and located on the sagittal plane of the organism.

Identifier: ZFA:0001123
Synonyms: median fin skeleton; unpaired fin skeleton
Parent terms: is a postcranial axial skeleton
Child terms with annotated genes: anal fin skeleton (9); caudal fin skeleton (70); dorsal fin skeleton (7)
Aspect: zebrafish anatomy

Genes expressed here (1):
- matn4 (matrilin 4): (Larval:Day 5, immunohistochemistry) PMID:15588228

Further genes annotated to more specific terms (72):
- adamts9 (ADAM metallopeptidase with thrombospondin type 1 motif, 9)
- admp (anti-dorsalizing morphogenic protein)
- apbb2b (amyloid beta precursor protein binding family B member 2b)
- apoeb (apolipoprotein Eb)
- bglap (bone gamma-carboxyglutamate protein)
- bmp2b (bone morphogenetic protein 2b)
- bmp4 (bone morphogenetic protein 4)
- ccn2b (cellular communication network factor 2b)
- cdkn1ca (cyclin dependent kinase inhibitor 1Ca)
- chrd (chordin)
- clu (clusterin)
- cmn (calymmin)
- col27a1a (collagen, type XXVII, alpha 1a)
- col27a1b (collagen, type XXVII, alpha 1b)
- col2a1a (collagen, type II, alpha 1a)
- col2a1b (collagen, type II, alpha 1b)
- col5a3a (collagen, type V, alpha 3a)
- cpe (carboxypeptidase E)
- crip2 (cysteine rich protein 2)
- dlx5a (distal-less homeobox 5a)
- edar (ectodysplasin A receptor)
- evx1 (even-skipped homeobox 1)
- fgf4 (fibroblast growth factor 4)
- fosb (FosB proto-oncogene, AP-1 transcription factor subunit)
- fosl2 (FOS like 2, AP-1 transcription factor subunit)
- fstl1b (follistatin like 1b)
- gja1b (gap junction protein alpha 1b)
- grhprb (glyoxylate and hydroxypyruvate reductase b)
- igf2a (insulin like growth factor 2a)
- igfbp2a (insulin like growth factor binding protein 2a)
- ihha (Indian hedgehog signaling molecule a)
- ihhb (Indian hedgehog signaling molecule b)
- klf2a (KLF transcription factor 2a)
- lepr (leptin receptor)
- lft1 (lefty1)
- mettl14 (methyltransferase 14, N6-adenosine-methyltransferase non-catalytic subunit)
- mmp15b (matrix metallopeptidase 15b)
- msmo1 (methylsterol monooxygenase 1)
- myoc (myocilin)
- ndst3 (N-deacetylase/N-sulfotransferase (heparan glucosaminyl) 3)
- nkx3-2 (NK3 homeobox 2)
- nog3 (noggin 3)
- ogna (osteoglycin, paralog a)
- pdzrn3b (PDZ domain containing RING finger 3b)
- pla2g12b (phospholipase A2, group XIIB)
- postna (periostin, osteoblast specific factor a)
- prss12 (serine protease 12)
- ptgdsb.1 (prostaglandin D2 synthase b, tandem duplicate 1)
- ptk2ab (protein tyrosine kinase 2ab)
- pxna (paxillin a)
- sall1a (spalt-like transcription factor 1a)
- sb:cb166 (sb:cb166)
- sbno2b (strawberry notch homolog 2b)
- sema3d (sema domain, immunoglobulin domain (Ig), short basic domain, secreted, (semaphorin) 3D)
- shha (sonic hedgehog signaling molecule a)
- slc30a7 (solute carrier family 30 member 7)
- smad1 (SMAD family member 1)
- smoc2 (SPARC related modular calcium binding 2)
- sod3b (superoxide dismutase 3, extracellular b)
- sox9a (SRY-box transcription factor 9a)
- sp5l (Sp5 transcription factor-like)
- spock3 (SPARC (osteonectin), cwcv and kazal like domains proteoglycan 3)
- tbx2b (T-box transcription factor 2b)
- tbxta (T-box transcription factor Ta)
- tfpia (tissue factor pathway inhibitor a)
- tll1 (tolloid-like 1)
- trib3 (tribbles pseudokinase 3)
- twist2 (twist2)
- uba6 (ubiquitin like modifier activating enzyme 6)
- ugt8 (UDP glycosyltransferase 8)
- wnt9b (wingless-type MMTV integration site family, member 9B)
- yy1a (YY1 transcription factor a)
